# DNA-templated transcription initiation (GO:0006352)

Organism: Rattus norvegicus
Source: miEAA, GO Annotations indirect mature

microRNAs (2):
- rno-miR-18a-5p
- rno-let-7a-5p
